dihydrosphingosine-1-phosphate phosphatase activity
Homo sapiens, Gene Ontology annotations

Catalysis of the reaction: dihydrosphingosine 1-phosphate + H2O = dihydrosphingosine + phosphate.

Identifier: GO:0070780
Synonyms: dihydrosphingosine-1-phosphate phosphohydrolase activity; sphinganine-1-phosphate phosphatase activity
Parent terms: is a phosphatase activity
Aspect: molecular function
Evidence codes: EXP inferred from experiment; IEA electronic annotation

Genes annotated directly (2):
- SGPP1 (sphingosine-1-phosphate phosphatase 1): enables, EXP PMID:12815058; IEA
- SGPP2 (sphingosine-1-phosphate phosphatase 2): enables, EXP PMID:12411432; IEA
